Organism: Homo sapiens
Source: Harmonizome dataset HuGE Navigator Gene-Phenotype Associations
Set type: phenotype
Association: gene-phenotype associations by automated GWAS curation
Measurement: genetic association by text-mining

Genes (19):
- FGF3 (fibroblast growth factor 3)
- IL6 (interleukin 6)
- CRP (C-reactive protein)
- IGF1 (insulin like growth factor 1)
- FGFR1 (fibroblast growth factor receptor 1)
- BMP2 (bone morphogenetic protein 2)
- IL1RAP (interleukin 1 receptor accessory protein)
- FGF10 (fibroblast growth factor 10)
- BRINP3 (BMP/retinoic acid inducible neural specific 3)
- TLR2 (toll like receptor 2)
- TGFB1 (transforming growth factor beta 1)
- BMP7 (bone morphogenetic protein 7)
- CD14 (CD14 molecule)
- TLR4 (toll like receptor 4)
- BMP4 (bone morphogenetic protein 4)
- PDGFA (platelet derived growth factor subunit A)
- NOG (noggin)
- COL1A1 (collagen type I alpha 1 chain)
- SMAD6 (SMAD family member 6)

Set: Fractures, Ununited
